Kinase: DYRK1B (dual specificity tyrosine phosphorylation regulated kinase 1B)
Species: Homo sapiens
Database: PTMsigDB
Category: kinase substrate sites from in vitro kinase-to-phosphosite screens

Substrates and sites (13):
- EPRS1 (glutamyl-prolyl-tRNA synthetase 1): T737
- GIGYF2 (GRB10 interacting GYF protein 2): S236
- CPNE3 (copine 3): S240
- LIMCH1 (LIM and calponin homology domains 1): S58; T56
- CNOT12 (CCR4-NOT transcription complex subunit 12): S1385
- ATXN2L (ataxin 2 like): S111
- RPS6KA3 (ribosomal protein S6 kinase A3): S715
- SRRM2 (serine/arginine repetitive matrix 2): S2694
- CTTN (cortactin): T399; T401
- GLCCI1 (glucocorticoid induced 1): S352
- NACA (nascent polypeptide associated complex subunit alpha): T159
- PLA2G4A (phospholipase A2 group IVA): S724
- PSMA5 (proteasome 20S subunit alpha 5): S16
